Set: Eye Diseases
Species: Homo sapiens
Database: Harmonizome dataset HuGE Navigator Gene-Phenotype Associations
Set type: phenotype
Association: gene-phenotype associations by automated GWAS curation
Measurement: genetic association by text-mining

Genes (36):
ACE, CCL5, CTLA4, CYP1A1, F2, F5, FAS, FCRL3, FZD4, GSTM1, GSTM3, GSTP1, GSTT1, HLA-A, HLA-B, HLA-C, HLA-DQB1, HLA-DRB1, IL13, IL4, LAMB2, MMP1, MPO, MTHFR, NAT1,
NLRP2, NOD2, NPHS2, PTPN22, SULT1A1, TF, TLR3, TNF, VEGFA, WT1, XRCC1
